positive regulation of macrophage cytokine production
Bos taurus, Gene Ontology annotations

Any process that increases the rate, frequency or extent of macrophage cytokine production. Macrophage cytokine production is the appearance of a chemokine due to biosynthesis or secretion following a cellular stimulus, resulting in an increase in its intracellular or extracellular levels.

Identifier: GO:0060907
Parent terms: is a regulation of macrophage cytokine production; is a positive regulation of myeloid leukocyte cytokine production involved in immune response
Regulates: positively regulates macrophage cytokine production
Aspect: biological process
Evidence codes: IBA biological aspect of ancestor; IEA electronic annotation; ISS sequence or structural similarity

Genes annotated directly (5):
- SEMA7A (semaphorin 7A): involved in, IEA
- WNT5A (Wnt family member 5A): involved in, ISS; IEA
- LAPTM5 (lysosomal protein transmembrane 5): involved in, IEA
- CD74 (CD74 molecule): involved in, IBA; IEA
- SIRT1 (sirtuin 1): involved in, IEA
